Compound: PICIBANIL
Species: Homo sapiens
Database: DGIdb

Targets (5):
- PLG (plasminogen): NCI
- FCGR3B (Fc gamma receptor IIIb): NCI
- FCGR3A (Fc gamma receptor IIIa): NCI
- TNF (tumor necrosis factor): NCI
- CD80 (CD80 molecule): NCI
